# P7.p

Organism: Caenorhabditis elegans
Source: Alliance of Genome Resources curated wild-type expression

descendent cell of P7, posterior

Genes expressed here (6):
- lag-1 (Suppressor of hairless protein homolog): (Nematoda Life Stage, expression assay) PMID:32839181
- lin-12 (lin-12/Notch intracellular domain): (Nematoda Life Stage, expression assay) PMID:35966394
- nlp-26 (Neuropeptide-Like Protein): (L2 larva Ce, in situ reporter) PMID:32439759; (L3 larva Ce, in situ reporter) PMID:32439759
- egl-17 (uncharacterized protein): (Nematoda Life Stage, in situ reporter) PMID:9463355
- lst-5 (C2H2-type domain-containing protein): (Nematoda Life Stage, in situ reporter) PMID:28041904
- lin-39 (Homeobox protein lin-39): (Nematoda Life Stage, in situ reporter) PMID:17466968

Further genes annotated to more specific terms (69):
alg-1 alx-1 apr-1 atg-4.1 bar-1 cdf-1 ceh-20 cki-1 cki-2 dab-1 daf-12 ddb-1 dep-1 dpl-1 dpy-22 dre-1 ect-2 egl-18 eor-1 eor-2 eps-8 evl-20 gon-14 lag-2 let-23
let-418 let-502 let-60 let-7 let-765 lin-11 lin-14 lin-17 lin-25 lin-31 lin-35 lin-36 lin-4 lin-53 lip-1 mab-5 mir-48 mir-61 mir-84 nhr-25 osm-11 pak-1 plx-1 pry-1 puf-8
ref-2 sel-1 sel-2 sel-8 sem-4 sem-5 set-1 set-16 set-2 smo-1 smp-1 sop-3 sur-2 sur-5 trr-1 unc-62 vav-1 vrk-1 wdr-5.1

Identifier: WBbt:0006895
Parent terms: is a post-embryonic cell
Child terms with annotated genes: P7.p male (4); P7.p hermaphrodite (71)
